Organism: Homo sapiens
Source: Gene Ontology annotations
Aspect: biological process
Evidence codes: IDA direct assay; IEA electronic annotation; IMP mutant phenotype

Genes annotated directly (7):
- ADA (adenosine deaminase): involved in, IDA PMID:25644539
- ADORA1 (adenosine A1 receptor): involved in, IDA PMID:25644539
- ADORA2A (adenosine A2a receptor): involved in, IDA PMID:25644539; IEA
- ADSS2 (adenylosuccinate synthase 2): involved in, IEA
- ATF1 (activating transcription factor 1): involved in, IDA PMID:25644539
- CREB1 (cAMP responsive element binding protein 1): involved in, IDA PMID:25644539
- TRPM2 (transient receptor potential cation channel subfamily M member 2): involved in, IMP PMID:19171771

Further genes annotated to more specific terms (126):
TYR, CRTC3, CACNA1S, AHR, SCX, TAT, TOP1, HCN4, STC1, P2RY11, P2RY4, RAPGEF1, ABCC9, AKAP6, ALAS1, HCN3, TAF1, PDE4D, KCNE1, FBN1, AQP1, RYR1, SLC6A4, ENPP1, PKD2,
COL1A1, SSH1, SLC8A3, ZFP36L1, CRHBP, RAP1A, INPP5K, HMGCS2, NT5E, PER1, BIRC2, CPS1, WT1, REN, HCN1, DUSP1, RAPGEF3, AKAP7, PENK, SREBF1, TOP2B, SLC8A1, FBP1, P2RX1, TIFAB,
CASQ2, FOSB, PDE2A, P2RY6, PRKAA1, P2RX4, KCNJ11, AANAT, CFTR, RYR2, CAD, OXT, FOS, SLC26A6, P2RY12, P2RX2, XRN1, P2RY1, GOT1, P2RX6, PDXP, RAPGEF2, ASPH, CIB2, ITPR2,
DGKQ, AQP9, DUOX1, HCN2, P2RX7, TRPC3, VGF, AREG, GUCD1, CRTC2, RYR3, AQP8, PKLR, APP, AKAP9, DMTN, CITED1, ATP5PO, NDUFS4, BSG, SRD5A1, SLC5A5, CRTC1, NPR2, SOD1,
GATA1, RAP1B, TLR7, RAP1BL, EEF2K, CARM1, TRPA1, INHBB, GSTM2, TRPV1, CDO1, SLC6A3, P2RX5, DUOX2, P2RX3, KCNQ1, PDE3A, ASS1, P2RY2, SLC26A3, IGFBP5, HSP90B1, PNPT1, MMP19, TRPM4,
CNGA3

GO term: response to purine-containing compound
Any process that results in a change in state or activity of a cell or an organism (in terms of movement, secretion, enzyme production, gene expression, etc.) as a result of a purine-containing compound stimulus.
Identifier: GO:0014074
Parent terms: is a response to nitrogen compound
Child terms with annotated genes: response to caffeine (11); response to ATP (30); response to cAMP (82); response to cGMP (9); cellular response to purine-containing compound (10); response to puromycin (1)
